GO term: retina homeostasis
Species: Mus musculus
Database: Gene Ontology annotations
Description: A tissue homeostatic process involved in the maintenance of an internal equilibrium within the retina of the eye, including control of cellular proliferation and death and control of metabolic function.
Identifier: GO:0001895
Parent terms: is a tissue homeostasis
Child terms with annotated genes: photoreceptor cell maintenance (51); homeostasis of number of retina cells (4); retina blood vessel maintenance (2)
Aspect: biological process
Evidence codes: IBA biological aspect of ancestor; IDA direct assay; IEA electronic annotation; IMP mutant phenotype; ISO sequence orthology; ISS sequence or structural similarity

Genes annotated directly (19):
- Aipl1 (aryl hydrocarbon receptor-interacting protein-like 1): acts upstream of or within, IMP PMID:15365173; IMP PMID:15365178
- Atp1b2 (ATPase, Na+/K+ transporting, beta 2 polypeptide): acts upstream of or within, IMP (happens during infant stage) PMID:8793730
- Bbs1 (Bardet-Biedl syndrome 1): acts upstream of or within, IMP PMID:15322545 | involved in, IEA
- Bbs4 (Bardet-Biedl syndrome 4): acts upstream of or within, IMP PMID:15173597; IMP PMID:15322545
- Ccdc66 (coiled-coil domain containing 66): involved in, ISS
- Cdh3 (cadherin 3): involved in, IEA; ISO
- Cngb1 (cyclic nucleotide gated channel beta 1): involved in, IBA; IEA; ISO
- Cntnap5b (contactin associated protein-like 5B): acts upstream of or within, ISO
- Cntnap5c (contactin associated protein-like 5C): acts upstream of or within, ISO
- Crb2 (crumbs family member 2): involved in, IMP PMID:23001562
- Poc1b (POC1 centriolar protein B): involved in, ISS; IEA; ISO
- Rpe65 (retinal pigment epithelium 65): involved in, IEA; ISO
- Slc28a2 (solute carrier family 28 (sodium-coupled nucleoside transporter), member 2): involved in, IBA
- Slc28a2b (solute carrier family 28 member 2b): involved in, IBA
- Slc28a3 (solute carrier family 28 (sodium-coupled nucleoside transporter), member 3): involved in, ISO
- Sod1 (superoxide dismutase 1, soluble): acts upstream of or within, IMP PMID:16844785
- Tulp1 (TUB like protein 1): involved in, ISO
- Wdr36 (WD repeat domain 36): acts upstream of or within, IMP PMID:20631153
- Whrn (whirlin): involved in, IDA PMID:20502675; IEA; ISO

Further genes annotated to more specific terms (51):
Abca4, Adgrv1, Ank3, Arap1, Bbs10, Bbs12, Bbs2, Bsg, Cdh23, Cdhr1, Cep290, Cib2, Clcn3, Cln8, Clrn1, Crb1, Crocc, Dram2, Elp6, Epg5, Ercc6, Esrrb, Gnat2, Iqcb1, Lca5,
Mak, Map1a, Mkks, Ndp, Nphp3, Nphp4, Nxnl1, Nxnl2, Pcdh15, Pde6a, Prom1, Rab28, Rho, Rp1, Rp1l1, Saxo6, Slc2a1, Spata7, Tmem216, Tub, Ush1c, Ush1g, Ush2a, Usp45, Vhl,
Vstm4
